MP:0005225 abnormal vertebrae development
Mus musculus, Enrichr library MGI Mammalian Phenotype 2017

Set type: genes associated with a phenotype

Genes (23):
Bmper, Cbfb, Col2a1, Dchs1, Dll3, Eif2ak3, Fat4, Fosl2, Foxc1, Lfng, Lrp6, Meox1, Mesp2, Nell1, Nkx3-2, Npr3, Pax1, Pds5b, Prickle1, Ror2, Rpl38, Tbx18, Tulp3
